Gene set: chondrocyte differentiation
Species: Danio rerio
Database: FishEnrichr library Phenotype GeneRIF Predicted zscore
Set type: genes predicted for the term from their co-expression with genes already linked to it

Genes (73):
- dusp6 (dual specificity phosphatase 6)
- lfng (LFNG O-fucosylpeptide 3-beta-N-acetylglucosaminyltransferase)
- akt2 (AKT serine/threonine kinase 2)
- igf2bp1 (insulin like growth factor 2 mRNA binding protein 1)
- dld (deltaD)
- znf503 (zinc finger protein 503)
- yap1 (Yes1 associated transcriptional regulator)
- wls (Wnt ligand secretion mediator)
- gpc4 (glypican 4)
- serpinh1b (serpin peptidase inhibitor, clade H (heat shock protein 47), member 1b)
- bms1 (BMS1 ribosome biogenesis factor)
- rab11a (RAB11a, member RAS oncogene family)
- sulf1 (sulfatase 1)
- col18a1a (collagen type XVIII alpha 1 chain a)
- boc (BOC cell adhesion associated, oncogene regulated)
- wnt5b (wingless-type MMTV integration site family, member 5b)
- fzd7a (frizzled class receptor 7a)
- ror2 (receptor tyrosine kinase-like orphan receptor 2)
- tp63 (tumor protein p63)
- ctnna1 (catenin alpha 1)
- cemip2 (cell migration inducing hyaluronidase 2)
- erbb2 (erb-b2 receptor tyrosine kinase 2)
- alcamb (activated leukocyte cell adhesion molecule b)
- pard6gb (par-6 family cell polarity regulator gamma b)
- ackr3b (atypical chemokine receptor 3b)
- gli2b (GLI family zinc finger 2b)
- id1 (inhibitor of DNA binding 1, HLH protein)
- frem1b (Fras1 related extracellular matrix 1b)
- panx1a (pannexin 1a)
- fgf3 (fibroblast growth factor 3)
- smo (smoothened, frizzled class receptor)
- krt8 (keratin 8)
- ephb4b (eph receptor B4b)
- sparc (secreted protein, acidic, cysteine-rich (osteonectin))
- sae1 (SUMO1 activating enzyme subunit 1)
- foxa3 (forkhead box A3)
- cers2b (ceramide synthase 2b)
- akap12b (A-kinase anchoring protein 12b)
- ajuba (ajuba LIM protein)
- fbl (fibrillarin rRNA 2'-O-methyltransferase)
- nrarpa (NOTCH regulated ankyrin repeat protein a)
- pes1 (pescadillo ribosomal biogenesis factor 1)
- nog1 (noggin 1)
- jupa (junction plakoglobin a)
- amotl2a (angiomotin like 2a)
- fzd2 (frizzled class receptor 2)
- lama1 (laminin subunit alpha 1)
- cnn2 (calponin 2)
- efnb2b (ephrin B2b)
- fgfr1a (fibroblast growth factor receptor 1a)
- net1 (neuroepithelial cell transforming 1)
- sfrp1a (secreted frizzled-related protein 1a)
- smarca4a (SWI/SNF related BAF chromatin remodeling complex subunit ATPase 4a)
- ptch2 (patched 2)
- ybx1 (Y box binding protein 1)
- gli2a (GLI family zinc finger 2a)
- grhl1 (grainyhead like transcription factor 1)
- dvl2 (dishevelled segment polarity protein 2)
- meox1 (mesenchyme homeobox 1)
- vclb (vinculin b)
- vangl2 (VANGL planar cell polarity protein 2)
- sdc2 (syndecan 2)
- sec31a (SEC31 homolog A, COPII coat complex component)
- lamb1a (laminin subunit beta 1a)
- arf1 (ARF GTPase 1)
- ism1 (isthmin 1)
- plod1a (procollagen-lysine, 2-oxoglutarate 5-dioxygenase 1a)
- gspt1l (G1 to S phase transition 1, like)
- creb3l2 (cAMP responsive element binding protein 3 like 2)
- snai1a (snail family zinc finger 1a)
- fzd7b (frizzled class receptor 7b)
- cd2ap (CD2 associated protein)
- dlx3b (distal-less homeobox 3b)
